# DLCT6b_84, allen brain

Organism: Homo sapiens
Source: Human Reference Atlas ASCT+B tables
Organ: allen brain
References: Siletti, Kimberly et al. 2022. "Transcriptomic diversity of cell types across the adult human brain." bioRxiv. https://doi.org/10.1101/2022.10.12.511898; https://doi.org/10.1101/2022.10.12.511898

Gene markers (3):
NPSR1-AS1 POSTN SLC9C1

Located in: hippocampal gyrus (formation)
